# hsa-miR-3646

Organism: Homo sapiens
Source: Harmonizome dataset TargetScan Predicted Conserved microRNA Targets
Set type: microRNA
Association: target gene-microRNA associations predicted using conserved miRNA seed sequences
Measurement: association by computational motif search

Genes (1135):
SLC25A30, USP18, DBR1, MYCBP2, MRPL19, RBFOX1, PISD, CGGBP1, ZNF532, RBX1, POLK, FAM199X, RHOA, SLC38A4, TENM1, RSPH3, RAPH1, TRUB1, KLHL28, PFDN4, RFTN2, ATXN2, ADIPOQ, SDR9C7, AKAP12,
NR3C1, HNF4G, COXFA4L2, ZDBF2, CHODL, FAM124B, BICD1, SNIP1, FOXK1, CPEB4, MEIS2, BCL9, MOBP, DCC, NKIRAS2, NID1, GDAP1, AEBP2, LIMCH1, CAMTA1, ZMYND11, GSK3B, SNX16, MAP4K3, KLLN,
GRIN2A, TTPA, RHPN2, SLC16A7, CNTNAP2, FEZ1, PEX3, FYB2, TFEC, ERRFI1, XXYLT1, ANO6, KY, ACOT13, SRSF10, HELZ, AJAP1, TMPO, MED12L, FAM171B, SPIN1, MED1, COMMD3-BMI1, NOVA1, ACAT1,
OXCT1, FILIP1L, WTIP, ZBTB6, OR4N4, SUMO2, CXCL12, BMI1, CNOT2, TATDN3, ALOX5, INSIG2, GPR34, CNEP1R1, NOTCH3, BCL2L15, UBTF, NBN, ADNP, ZNF674, MGST3, PTPN9, GPNMB, NRG2, COPG2,
FBXW4, MATCAP1, GRIA2, CXXC4, LHFPL6, SRSF1, TLR8, PABPC5, RECQL5, ACSL6, CLDN16, SLC7A14, COBLL1, PCSK2, WNT10A, CTSV, SLC4A7, RFLNB, NAA25, KCNMA1, ADCY7, GABRB3, ZXDB, LRIG1, GCN1,
HNRNPH1, PDE8A, BTBD10, CCDC83, DDX21, ZFY, LRTOMT, MAL2, TAOK1, MED13L, ZIC4, SLC9A6, AP3B1, CALM1, TMEM164, SORBS1, PCNX1, XRCC4, MTM1, PTPN22, NRIP1, TMED7, HNRNPF, ZNRF3, HDAC1,
FRS2, WDFY3, KIF1B, AXIN2, TRAF3, CBL, CYRIB, EMSY, CEP68, RCOR1, TIMM23, E2F4, VPS35L, BAZ2B, CNOT3, SASH1, CPEB3, KBTBD7, LRP2BP, AP3M2, MYBBP1A, EBF3, SPTBN1, RIOX2, UBR1,
SNX13, TCAF1, PPFIA1, ADK, MYT1L, SULT4A1, LRP1B, GTF2E1, RIMKLB, ZFP14, FGF12, NOL10, CREB5, SLIT1, TMEM14EP, STX7, NKTR, CEP97, HPGD, KMT2E, GCSH, CPNE3, DTL, MIER3, TENT2,
AGK, ERLEC1, STYX, ZNF608, TIA1, OPALIN, RABGEF1, HERC4, CHSY1, CDH10, RFX7, USP34, MEIOC, TET2, NPTX1, PIKFYVE, KIF2A, BACH2, PNISR, LYRM7, CUL1, KDR, TBC1D32, WNK3, ST6GAL2,
NDFIP2, GNG2, AP1S3, GPAT4, ZPLD1, ACADL, POLR1E, CHD5, ERC1, TMEM35A, PSIP1, SNX1, CACNA1B, ENPP6, SCYL2, YTHDF3, MKLN1, PLCL1, SPTY2D1, GDAP2, FBXL20, MBTD1, ERCC8, EPB41L4B, MORC4,
APPL1, SIPA1L3, DLG5, NFAT5, DNAJB4, FAM114A1, VPS37A, FLT1, ZBTB24, DCUN1D3, GSPT2, SMARCA5, LDHAL6A, FGFBP3, UFL1, C16orf46, NRP1, MAP3K20, SH2D4B, GAB3, CCDC50, ZNF654, ATL1, NPAS3, FEM1C,
SPON1, SGTB, TSC22D2, RLIG1, SMOC1, CAPRIN1, GSR, PPP2CB, RAI14, TNKS2, VHL, PARP11, WASF1, PAX6, LOX, KCNG3, MSX1, TCF20, HMGB3, CAB39, NCOA1, SFRP1, NIPAL4, KIAA1958, ARHGAP42,
KPNA6, ZNF217, NONO, MSANTD2, ANXA4, STRBP, SCAI, ACTR6, ADAMTSL1, CDC40, ROBO1, GJA3, ZRANB2, SOX21, MRFAP1, KAT6A, KRT34, GATAD1, LIN7C, KANSL1L, RORA, NAV2, PRUNE1, AK2, CDCP1,
MAFA, CDK17, SENP5, TRA2B, ASPH, LBR, CRLF3, NEMP2, FYTTD1, YIPF5, SH3KBP1, MOK, HNRNPA3, ABCB5, SHOX2, ACVR2A, AKAP11, MGAT3, APPBP2, NRXN1, ARHGEF12, TOB1, LARS1, LYST, ARF1,
ZBTB20, CHUK, TPD52L3, NSD2, FAT3, CAMSAP1, RARA, RBMXL2, H3-3A, KAZN, PIK3R3, TCN1, MAP3K2, TENM3, ETNK2, VAMP7, AKT3, BORCS7, MN1, PTPRF, PHKA1, COPS8, BCL2L2, PHC3, MYRIP,
EVI5, CCDC148, THRAP3, PLCXD3, PPIL4, ARID4B, RAB3GAP2, SLC35F5, PLA2R1, FBXL5, PLEKHG7, RIPOR2, EHD3, TMEM97, LGSN, ARLN, SEPHS1, SYT1, HIRA, C18orf32, HK2, NSL1, ATOSA, HECW2, USH2A,
MAP2K4, ROBO2, SIKE1, SLC26A9, SEPTIN3, KDM3B, ANGPT1, GPR161, GLI3, CEP57L1, PUS10, PRRC1, UNC5D, ELAPOR2, NREP, RAP1A, NSG2, SCN3A, ARMCX3, PTBP1, SLCO1C1, FAM161B, NPL, BTF3L4, INTS6,
CREB1, NEMF, TCF7L2, NETO1, ELAVL1, WDR37, COG7, XRN1, SERBP1, TRIP12, VGLL4, ARID1A, BCL2, CLYBL, UBE2G2, GTF3C4, SLC6A15, GRSF1, MCMBP, OSBPL3, ZNF800, POU2F1, NDN, GPCPD1, MTF2,
BCL11B, DYNLT5, RIMKLA, UBE2J2, ERICH3, KPNA4, PDE10A, KLHL20, NPR3, ATAD2B, TSPAN3, DOCK7, ZNF706, PCIF1, SMCO3, RPL17-C18orf32, NBEA, GPC6, MAP4, KLHL9, HDAC2, TMEM132B, UBE2D3, JAM3, LONRF2,
TRPS1, XKR6, EIF4E, RIF1, ADARB2, NIPBL, GPBP1, VEGFA, HMGCR, ENPP1, SRSF3, ASB7, DPP4, SEC62, ITGB8, DNAJA4, ERP44, MATR3, PKHD1, VSIG1, MGAT4A, PANK1, PPP3CB, MTCH2, MPV17L,
GRB10, CD109, TMEM184C, WAC, MCU, MID1, WDTC1, STRIP2, RAB1A, ORC4, SLC41A2, TRNAU1AP, B3GAT2, LSAMP, EGR3, HNRNPD, ARL11, KCNH8, VCP, REPS2, SLMAP, TOM1L1, NPHP3, CDC6, BNC2,
LPAR1, CCDC178, APBB1IP, DCLK1, IMPACT, MAGOHB, FAM81A, MAP3K1, CDKN1C, SLC30A6, RYBP, SLC35G1, SLC26A7, ENPP4, CCNG1, EFNB1, ZNF831, GPC2, FGB, GRIN3A, ZNF148, ANKLE2, DDX5, ZNF319, DENND5B,
MAGT1, TMEM200B, SNRPD3, MARK1, C5orf22, CEP44, KSR2, WTAP, ZZZ3, PEX2, BMPR2, NFYB, YWHAQ, YAF2, CAV2, TTC33, LYPLA1, SERTM1, TMC7, EML5, EIF4A2, CUL3, POGLUT1, LIFR, UNKL,
TAGLN3, TRIM23, NRG3, DNAJA2, SIRAL1, DCUN1D2, LMO3, IPCEF1, FRAS1, WASL, COMMD8, CLINT1, MOB1B, IGFBP5, PEDS1-UBE2V1, ACVR2B, DNAJC27, IRF2BPL, PTBP3, IGDCC4, KLHL29, SLC25A25, CYP4B1, MAP3K3, SLC10A7,
PARD6B, WASF3, UBE2V1, PPP1R11, CDC42BPB, PCMTD1, CMIP, RLIM, CPEB1, RBM22, TWSG1, ARHGAP24, CTNND2, GALNT11, MYNN, SPAG9, CIT, OSBPL8, NXPH1, RTKN2, SMC6, MEGF10, IPO5, PURB, TFDP2,
SAR1A, ERAP1, CAAP1, NKRF, UQCC1, HADH, GATA4, NYX, ARHGAP23, ARMCX2, AGPAT1, PCGF2, CR1, PNPT1, SEPTIN7, TOX, TMOD3, LPCAT1, STK38L, RPGRIP1L, SMAD7, MXD1, CRYL1, TMTC3, BCAP29,
DPY19L4, PARVA, FAT2, POF1B, BICRAL, ANKRD44, FNDC3A, SCN2A, ADPRH, HSPA9, ZFHX4, RNF125, SH3GLB1, LHFPL1, REEP3, NSG1, STAG1, NET1, PBX1, GRPEL2, KDM6B, SRSF6, ANOS1, GIGYF2, RMND5A,
USP8, NADK2, SMURF1, RAB2A, NCOR2, SH3D19, NEK7, DCAF12L2, XIAP, GTPBP10, NF1, PLAGL1, MTDH, CTDSPL2, SEC14L2, HMGN2, CAMK1D, PDIA6, CLDN22, TXNRD1, CACNA1C, KLF12, MIER1, RHOBTB1, OPA1,
MDGA2, CCNDBP1, ZSCAN12, CITED2, AGO4, GALNT7, PFKFB3, MB21D2, RSKR, SHB, RAB21, FBXW2, CCDC142, SRP19, PIGX, ANAPC7, AP5M1, DIS3, NRK, HSPA13, CUX1, RASGEF1A, IPO7, XPR1, MLF1,
PLPP3, ZNF12, SOX6, MYCBP, PKNOX2, CCR5, CADM2, HNRNPR, RASGRP3, RMP64, FOXO1, SLC35E1, TCF4, CACUL1, RPS6KA6, LRRC2, DLD, RB1CC1, F13A1, CD80, ZNF292, HYCC2, NPNT, PPM1B, RBMS3,
FMO2, YBX3, KLHDC8A, TMEM135, HNRNPC, KIAA1549, PKNOX1, ZBTB10, C21orf91, TMOD2, NLGN4Y, KCMF1, THAP1, LHFPL3, ALDH6A1, GXYLT1, KCTD9, PPTC7, GLUD1, FAM217B, KCTD15, ZEB1, SLC25A26, ERBB4, ZRANB1,
PPP1CB, ADCY9, CHSY3, PRP4K, FSTL1, BCAT1, EIF1, MARCHF9, RCHY1, EPC2, MEIS1, SLC35F1, ETNK1, CCDC141, CDH6, GNAI3, FIGN, TRIM32, ATRX, NPHS1, NAIF1, RREB1, PHC1, NAP1L2, MAP3K21,
NR2C2, RNF168, LEPR, ZEB2, COL4A5, HABP2, C19orf47, METTL8, COMMD9, MACC1, PRKAA2, PTPRD, GPR180, NAA30, RBM42, NRCAM, UPF1, EXOC2, FGD6, PTPRO, FCHSD2, GLTP, HNRNPU, KDM7A, TARDBP,
ARPP21, COL26A1, COA5, MICOS10, MARCHF5, SIX4, PRKCA, RNF180, SEC63, KATNBL1, TENM4, ETV1, TSHZ2, SFMBT1, TMEM248, CCN1, SPAST, TBC1D9B, CEP350, FNDC5, DNAJC24, CYP20A1, UQCRB, KATNIP, TTL,
CCDC88A, BRWD1, ZMIZ1, MARCKS, WDR26, AMPD3, PRDM12, CMTR2, UBE2W, TRMT1L, YPEL2, CNBP, SAMTOR, EBF1, PGAP1, TYW5, SSX2IP, SLC38A1, TAPT1, CDC27, TCF12, MSL1, EXOC5, DCUN1D5, FMNL3,
PIGK, GK, TSC22D3, NCOR1, FFAR4, ERCC6L2, PELI2, KCNA1, BPNT2, STAG3L4, CLCN4, PRDM16, ZNF236, GABRA1, ZBTB5, MBNL3, DTD2, C18orf54, ATXN7L1, BBC3, MRPL35, JADE1, CD24, ZBED4, MRPS25,
CHD7, HAUS3, SLC30A4, NKAPD1, ENAH, RBM12, PRKCE, CREBZF, ERMN, CCDC85C, LCORL, CLU, SLC60A2, CYB5R3, ZDHHC15, SPSB1, MMGT1, CTTNBP2NL, FOXP2, SEC22C, PPP1R12A, NEUROD4, GABRA4, DMAC1, NOTCH2,
MAPK1, CSRNP3, TMBIM6, USF3, SLC24A4, PAQR5, LANCL1, CFAP263, RIMBP2, KMT2D, PCBP2, ACSL4, SLC2A3, POU3F1, DDX52, PTGER3, PTGR3, VEZT, MBNL1, SYT14, SYPL2, FOXO3, C11orf87, KCNJ2, MEX3C,
MTMR3, FBXL19, RAPGEF5, MTPAP, AMOT, ARID1B, NAV3, ZNF648, STRN, RAVER2, RNF169, PPM1A, FRMD4A, AFF2, PLAC4, TIMP3, PPP1R2, NMNAT2, FKTN, SHC3, FOXK2, PTCH1, ELL2, VAMP2, ZBTB47,
PAK2, ZMYM2, STX12, BRIP1, SP3, LARP4, INSIG1, MAF, CSTF2T, ARHGAP29, RBSN, QTRT2, KIAA0408, TRIM13, ZIC1, TBL1XR1, WIPF1, UBE2QL1, OXSR1, ALDH5A1, SHISA9, HOOK3, ONECUT2, FGF2, RAP2B,
EDEM3, RAB14, NXPE3, PPM1E, TNPO1, CMKLR1, UBXN2B, CLMN, KCTD12, TRAPPC10, OCRL, RAB8B, CLCN5, CNOT6L, NXPH3, GSE1, SSR1, SRRM4, VAPA, AGPAT5, CASK, MICU3, ATF7, ZBTB44, SLC26A4,
UHMK1, MMS22L, ABTB3, LTBP2, PHF14, SKI, PRR5L, GNG12, GGA2, SYT2, RAPGEF1, SAMD8, CD99L2, POU3F2, SESTD1, ADAT2, MON2, SBSPON, FAM120C, RAB27A, UBA6, PAG1, LRATD1, TET3, HS2ST1,
ST7L, VTI1A, MCTS1, RAB22A, VANGL1, LIN54, ZNF697, OPRL1, QKI, POPDC1, GJC1, C3orf70, ESS2, DNAJC3, INKA2, CPEB2, EPHA5, VPS53, LGALS8, HAUS6, ATP11A, COL4A4, ASIC1, PRKACB, CCDC6,
TENT4B, SRCIN1, ZFHX3, FBXO45, NEGR1, DDHD1, TMEM182, CANX, LIMS1, SLC15A2, TRIQK, SLC26A2, GSPT1, ESR1, TLCD4, RAB3B, SH3BGRL2, NAA50, ZNF704, JMY, WDR82, ZNF322, ALG10B, SH3BP2, NCOA7,
GATAD2A, VAX1, MLEC, BTRC, BCL11A, OTULIN, LSM8, TBC1D15, CLIC5, NUFIP2, ZSCAN29, RBBP4, MAP1B, DCTN5, KLHDC10, ARHGAP28, NUP43, CD84, KCNQ3, WWC2, GABRG1, ELK4, SEC23IP, ITCH, CNR1,
SEL1L, TMED5, LHFPL4, SMAD9, IL6ST, PPARGC1A, CELF1, AAK1, ARHGAP5, RIC3

Link: http://www.targetscan.org/cgi-bin/targetscan/vert_70/targetscan.cgi?mirg=hsa-miR-3646
